# regulation of growth

Organism: Macaca mulatta
Source: Gene Ontology annotations
Aspect: biological process
Evidence codes: IEA electronic annotation

Any process that modulates the frequency, rate or extent of the growth of all or part of an organism so that it occurs at its proper speed, either globally or in a specific part of the organism's development.

Genes annotated directly (3):
- GAP43 (growth associated protein 43): involved in, IEA
- SOCS6 (suppressor of cytokine signaling 6): involved in, IEA
- DLL1 (delta like canonical Notch ligand 1): involved in, IEA

Further genes annotated to more specific terms (256):
ABHD17A ABL1 ACACB ACTN3 ACVR1B ACVRL1 ADAM10 ADAM15 ADAM17 AGR2 AKT1 ARMC12 BAP1 BCL6 BDNF BMP10 BMPR1A BMPR2 BNIPL BRAT1 BRCA1 BST2 CAPN3 CCAR2 CCDC85B
CCN3 CD36 CDC42 CDH2 CDHR2 CDK11 CDKN1A CDKN1B CDKN2AIP CDKN2C CDKN2D CEP43 CGREF1 CGRRF1 CPNE5 CPNE6 CPNE9 CRLF3 CXCL16 CYP27B1 DACT3 DCAF1 DCBLD2 DCSTAMP DCUN1D3
DCUN1D5 DDX3X DDX49 DERL2 DIP2B DNAJB2 DSCAM DUSP10 DUSP6 EDN1 EGFR EIF4G1 EIF4G2 ENPP1 EPHA7 ERBB2 ERBB4 EXOSC2 EXOSC4 EXOSC9 FBP1 FHL1 FRZB FTO GDF15
GDF2 GHR GHRHR GHSR GJA1 GLI1 GNG4 GOLGA4 HDGFL2 HNF4A HPN HRG HYAL1 HYAL2 IGF1 IGF2 IGFBP7 IGFBPL1 ING4 ING5 INHBA INO80 INSR IP6K2 ISLR
ISLR2 ITSN2 JADE1 JUP KAT7 KAZALD1 KIF14 KIF26A LAMTOR2 LATS1 LATS2 LEP LGI1 LIN7A LIN7B LOC720054 MAD2L2 MAP2 MAP3K13 MAPK1 MBD5 MEAF6 MEGF8 MINAR1 MMP14
MSTN MSX1 MT1E MT1G MT3 MTOR MUL1 MYCBP2 MYL2 MYOZ1 NAIF1 NCBP1 NEDD4L NIPBL NME6 NOG NOTCH1 NUBP1 OSGIN1 OSGIN2 OSTN PDZD11 PHB1 PLAA PLCB1
PLS1 PLXNA3 PLXNA4 PML POU4F2 PPARD PPIB PPM1F PPP1R9B PPT1 PRKN PROX1 PSMD10 PSRC1 PTK6 PTPRJ PTPRS RACK1 RASAL1 RB1 RBBP7 RBP4 RBPJ RERG RFTN1
RIMS1 RIMS2 RPTOR RTN4 RTN4R SDCBP SEMA3A SEMA3G SEMA4D SEMA7A SESN1 SESN2 SFN SFRP1 SFRP2 SH3BP4 SH3PXD2B SIX1 SIX4 SLC44A4 SLC6A4 SLIT2 SLIT3 SMAD3 SMAD4
SMAD7 SMARCA2 SMARCA4 SMO SMURF1 SOD1 SOX15 SOX17 SPAAR SPHK1 SPHK2 ST7L STAT5A STAT5B STK11 STK3 SUPV3L1 SYT1 SYT17 SYT2 SYT3 SYT4 TAF9B TBX2 TBX20
TBX5 TCHP TEAD1 TGFB1 TGFB2 TGFBR1 TLR9 TNC TP53 TRIM32 TRPV2 TSPYL2 ULK1 ULK2 UNC13A URI1 VEGFA VIL1 VIM WFDC1 WFS1 WT1 WWC1 WWC2 WWC3
YAP1 ZFPM2 ZFYVE27 ZNF639 ZP3 ZPR1

Identifier: GO:0040008
Parent terms: is a regulation of biological process
Regulates: regulates growth
Child terms with annotated genes: regulation of cell growth (190); cell competition in a multicellular organism (1); regulation of growth rate (2); negative regulation of growth (109); positive regulation of growth (117); regulation of developmental growth (118)
